Organism: Homo sapiens
Source: miEAA, TransmiR Transcription factors precursor

microRNAs (1):
hsa-mir-4485

microRNA set: HOXA13
